# response to copper ion

Organism: Rattus norvegicus
Source: Gene Ontology annotations
Aspect: biological process
Evidence codes: IDA direct assay; IEP expression pattern; IMP mutant phenotype; ISO sequence orthology; ISS sequence or structural similarity

Any process that results in a change in state or activity of a cell or an organism (in terms of movement, secretion, enzyme production, gene expression, etc.) as a result of a copper ion stimulus.

Genes annotated directly (29):
- Loxl2 (lysyl oxidase-like 2): involved in, ISS; ISO
- Sord (sorbitol dehydrogenase): involved in, IDA PMID:11044632
- Aanat (aralkylamine N-acetyltransferase): involved in, IDA PMID:10451024
- Bcl2 (BCL2, apoptosis regulator): involved in, IEP PMID:18289470
- Aldob (aldolase, fructose-bisphosphate B): involved in, IEP PMID:11044632
- Acadm (acyl-CoA dehydrogenase medium chain): involved in, IEP PMID:10958805
- Ireb2 (iron responsive element binding protein 2): involved in, IEP PMID:24024382
- Pam (peptidylglycine alpha-amidating monooxygenase): involved in, IEP PMID:15629125
- Il1a (interleukin 1 alpha): involved in, ISS; ISO
- Lcat (lecithin cholesterol acyltransferase): involved in, IDA PMID:7288494
- Cdk1 (cyclin-dependent kinase 1): involved in, IEP PMID:19497425
- Tfrc (transferrin receptor): involved in, IEP PMID:17298691
- Icam1 (intercellular adhesion molecule 1): involved in, IEP PMID:20544302
- Tk1 (thymidine kinase 1): involved in, IEP PMID:6642140
- Dbh (dopamine beta-hydroxylase): involved in, IEP PMID:19079842
- Cycs (cytochrome c, somatic): involved in, IEP PMID:14608045
- S100a13 (S100 calcium binding protein A13): involved in, IEP PMID:12754378
- Nfkb1 (nuclear factor kappa B subunit 1): involved in, IEP PMID:17418555
- Cp (ceruloplasmin): involved in, IDA PMID:19700037
- Sod3 (superoxide dismutase 3): involved in, IMP PMID:16081273
- Lipc (lipase C, hepatic type): involved in, IEP PMID:3420106
- mt-Co1 (cytochrome c oxidase I, mitochondrial): involved in, IEP PMID:18567746
- Cyp27b1 (cytochrome P450, family 27, subfamily b, polypeptide 1): involved in, IDA PMID:3348368
- mt-Cytb (cytochrome b, mitochondrial): involved in, IEP PMID:10535524
- Atp7b (ATPase copper transporting beta): involved in, IEP PMID:15591161; ISO
- Bax (BCL2 associated X, apoptosis regulator): involved in, IEP PMID:18289470
- Prnp (prion protein): involved in, IDA PMID:16148034
- Atp7a (ATPase copper transporting alpha): involved in, IEP PMID:15591161; IDA PMID:17158254
- Sod1 (superoxide dismutase 1): involved in, IEP PMID:12514262; IMP PMID:14747682

Further genes annotated to more specific terms (22):
App, Aqp1, Aqp2, Bace1, Becn1, Cyp1a1, Cyp1a2, Daxx, Eln, Hsf1, Map1lc3a, Mt1a, Mt2, Mt3, Mt4, Muc2, Nfe2l1, Nfe2l2, Park7, Prnd, Snca, Txnrd1

Identifier: GO:0046688
Synonyms: response to copper
Parent terms: is a response to metal ion
Child terms with annotated genes: cellular response to copper ion (23); stress response to copper ion (8)
